Organism: Mus musculus (genes given as human orthologs)
Source: Harmonizome dataset WikiPathways Pathways 2014
Set type: pathway

Genes (64):
ABL1, APAF1, ATM, ATR, ATRIP, BAX, BID, BRCA1, CASP3, CASP8, CASP9, CCNB1, CCNB2, CCNB3, CCND1, CCND2, CCND3, CCNE1, CCNE2, CCNG1, CDC25A, CDC25C, CDK1, CDK2, CDK4,
CDK5, CDK6, CDKN1A, CDKN1B, CHEK1, CHEK2, CREB1, DDB2, E2F1, FANCD2, FAS, GADD45A, GADD45B, GADD45G, H2AX, HUS1B, MCM7, MDM2, MRE11, NBN, PIDD1, PML, RAD1, RAD17, RAD50,
RAD51, RAD52, RAD9A, RB1, RFC1, RPA2, RRM2B, SESN1, SFN, SMC1A, TLK1, TLK2, TNFRSF10A, TP53

Gene set: miRNA regulation of DNA Damage Response(Mus musculus)
Link: http://www.wikipathways.org/instance/WP2087_r84840
